Organism: Drosophila melanogaster
Source: FlyBase phenotype annotations (phenotypic class, or the anatomical structure affected)

Genes whose perturbation gives this phenotype (1):
- ttv (tout-velu): ttv<63> (cell non-autonomous, third instar larval stage) PMID:28874572

Phenotype: distal dendrite
